HEB
Homo sapiens, Harmonizome dataset MotifMap Predicted Transcription Factor Targets

transcription factor 12. The protein encoded by this gene is a member of the basic helix-loop-helix (bHLH) E-protein family that recognizes the consensus binding site (E-box) CANNTG. This encoded protein is expressed in many tissues, among them skeletal muscle, thymus, B- and T-cells, and may participate in regulating lineage-specific gene expression through the formation of heterodimers with other bHLH E-proteins. Several alternatively spliced transcript variants of this gene have been described, but the full-length nature of some of these variants has not been determined. [provided by RefSeq, Jul 2008] (NCBI Entrez Gene Database, 6938)

Set type: transcription factor
Association: target gene-transcription factor associations predicted using known transcription factor binding site motifs
Measurement: association by computational motif search

Genes (1193):
ABCA1, ABCA2, ABCA7, ABCB6, ABCB9, ABLIM2, ABR, ABRACL, ACACA, ACADVL, ACAP3, ACD, ACP4, ACSF2, ACTG2, ACTN1, ACTN3, ADAM28, ADAM33, ADAMTS12, ADAMTS14, ADAMTSL1, ADGRB3, ADGRG6, ADGRG7,
ADGRL2, ADO, ADORA2A-AS1, ADORA3, ADRB3, AGBL5, AIF1L, AIFM3, AJAP1, AK2, AKAP19, AKAP9, AKR7A2, ALDOA, ALG3, AMBP, AMIGO3, AMPD3, ANAPC2, ANK2, ANKDD1A, ANKRD13B, ANKRD13D, ANKS3, ANXA11,
AP1G2, AP2A1, AP2M1, AP5S1, APC2, APOC3, APOO, APOOL, APRG1, AQP1, AREL1, ARGLU1-DT, ARHGAP18, ARHGAP23, ARHGEF10L, ARHGEF11, ARHGEF15, ARHGEF18, ARHGEF4, ARNT, ARPP21, ARRDC4, ASIC4, ATAT1, ATF7IP,
ATG16L2, ATG9A, ATOH1, ATP1A2, ATP1A3, ATP1B2, ATP2A1, ATP2A2, ATP5F1B, ATRNL1, ATXN2L, ATXN7, ATXN7L2, B3GNT1, B3GNT5, BACH1, BAHD1, BARD1, BCL2L12, BCL2L2, BCL6, BCL6B, BCYRN1, BEST1, BEST3,
BICDL1, BICDL2, BICRAL, BIN3, BLOC1S1, BMPR1B, BPESC1, BRCA1, BRPF3, BRSK2, BTBD8, C10orf105, C19orf67, C1QA, C1QL1, C20orf173, C20orf96, C22orf15, C2CD2L, C4A, C5orf47, C5orf63, C7, C7orf33, C9orf50,
CA11, CA14, CA7, CABIN1, CACNA1B, CACNA1G-AS1, CACNA2D3, CACNB1, CACNB2, CACNB3, CADM2, CADM3, CALCB, CALML6, CAMK2A, CAMKK1, CAMKV, CAMSAP3, CAPN13, CAPN9, CARMIL2, CARMIL3, CASD1, CASP9, CBFA2T2,
CBFA2T3, CC2D1A, CCDC124, CCDC134, CCDC141, CCDC154, CCDC177, CCDC178, CCDC180, CCDC198, CCDC88B, CCDC9B, CCL19, CCL4, CCNDBP1, CD28, CD300E, CD44, CD79A, CD79B, CD9, CDC25B, CDC7, CDH13, CDH22,
CDH5, CDH6, CDHR3, CDIN1, CDK11B, CDK5R2, CDKAL1, CDKL1, CDKL5, CDKN1A, CDS2, CEMIP2, CEP15, CEP55, CER1, CERCAM, CERS2, CFAP299, CFAP54, CFAP65, CHAC1, CHCHD1, CHD3, CHD7, CHI3L1,
CHRD, CHRNG, CHTOP, CIAO1, CIAPIN1, CIZ1, CLASP2, CLEC16A, CLK2, CLN6, CLSTN3, CLVS1, CMTM5, CNOT9, CNTN2, COCH, COL16A1, COL8A2, COQ8A, COQ8B, CPEB4, CPLX3, CPN1, CPT1C, CREB3L1,
CREB5, CRIP3, CRK, CRTAC1, CRTC1, CRYBB3, CSF3, CSGALNACT1, CSK, CSRNP3, CST6, CTIF, CTNNA2, CTNND1, CYBB, CYP2F1, CYP4B1, DAAM1, DAB1, DAB2IP, DACH2, DAG1, DAND5, DAO, DAP,
DAPK2, DAPL1, DAZL, DBH, DBP, DDB1, DDB2, DDO, DDR1, DDRGK1, DDX17, DDX31, DEDD, DELEC1, DENND1A, DENND2A, DESI1, DGAT1, DHRS4L1, DHRS4L2, DHX32, DHX58, DIS3L, DKK3, DLGAP1-AS1,
DLGAP4, DLL1, DLX1, DNAH3, DNAJA1, DNAJC14, DNAJC6, DNASE1L2, DNM1, DNMT3A, DNMT3B, DNPH1, DOC2A, DOK7, DPF1, DPH1, DPP10, DPYSL2, DRG1, DRP2, DST, DTNA, DTNB, DUSP15, DUSP6,
DUSP7, DVL3, DYNC1I2, DYNLL2, EDA, EDC4, EFNA1, EGFEM1P, EGFR, EGOT, EGR4, ELF3, ELMO2, ELN, ELOA, ELOVL1, ELOVL4, EMILIN1, ENGASE, ENKD1, ENO4, ENOX1, ENTPD1, ENTREP3, EPHA4,
EPHB1, EPO, EPS15L1, EPSTI1, ERBB3, ERG, ETFA, ETV4, EVI5L, EVL, EXTL3, EYA2, FAM120A2P, FAM171B, FAM180A, FAM222A, FAM53C, FBLIM1, FBXL19, FBXO42, FBXO44, FER1L4, FERMT3, FERRY3, FEZF1,
FGF11, FGF4, FGFR2, FIBIN, FITM1, FLRT2, FLYWCH1, FNDC10, FOXL1, FOXO3, FOXP1, FOXP2, FOXP3, FOXS1, FRAS1, FRYL, FSCN1, FSHR, FST, FSTL1, FXYD1, FXYD3, FXYD7, GABPB2, GADD45G,
GADD45GIP1, GAK, GALE, GALNT9, GAP43, GAPDHS, GARIN1B, GATA4, GBX2, GCKR, GDF10, GDF11, GDF5, GDNF-AS1, GDPD5, GFI1, GFM2, GGPS1, GIT2, GJA4, GLDN, GLI1, GLMP, GNAI2, GNAL,
GNB3, GNG3, GOLGA2, GOLT1A, GPC4, GPD1, GPM6B, GPR139, GPR162, GPR21, GPR37L1, GPR61, GPR62, GPRC5B, GPSM1, GPX1, GRAMD1A, GREB1L, GRHL3, GRIK5, GRIN2C, GRIN2D, GRK5, GRM4, GRPR,
GSDMA, GSN, GSTM1, GSTM2, GSTM4, GSTM5, GTPBP8, GUCA1B, GUCA2B, GUCY1B2, H2AC19, H2AC2P, H2BC3, HAAO, HARS2, HAT1, HAUS2, HDAC9, HDGFL2, HEATR5A, HELQ, HELT, HEXIM2, HEY2, HIC2,
HIF3A, HINFP, HIP1, HJV, HMGCS2, HMGN2, HNF4A, HNRNPD, HNRNPUL1, HOOK1, HORMAD1, HOXA-AS3, HOXB1, HOXC12, HOXC4, HOXD11, HPCA, HSD11B1, HSF1, HSPA9, HSPB2, HSPB2-C11orf52, HSPB7, HSPH1, HTR4,
ID2, IDH3A, IDH3G, IFRD1, IGFBP2, IGFBP6, IGSF8, IGSF9B, IKZF4, IL20, IL2RB, ILF2, ILF3, INHBE, INKA1, INPPL1, INSRR, IPO4, IQCF6, IQCH, IRF1, IRF2BP1, ITCH, ITGA5, ITGA6,
ITGB1BP2, ITM2C, ITSN1, JAM2, JDP2, KCNA2, KCNA7, KCNH3, KCNJ12, KCNJ16, KCNJ2, KCNJ4, KCNQ5, KCNS3, KCTD1, KCTD2, KDM2A, KIF13A, KIF16B, KIF5C, KIRREL2, KIT, KLF14, KLHDC3, KLHL29,
KREMEN2, KRT18, KRT40, KRTAP1-4, KRTAP9-7, KSR1, KU-MEL-3, LAMB2, LAMC1, LAS1L, LBX2, LCK, LDB3, LDLRAD4, LEF1, LGALS1, LHFPL5, LHX1, LHX4, LHX9, LIMS2, LIN28B, LINC00331, LINC00486, LINC00597,
LINC00619, LINC00640, LINC00671, LINC00693, LINC00841, LINC00942, LINC01559, LINC03033, LLGL2, LMNA, LOC100505474, LOC100505666, LOC100506368, LOC100506422, LOC113230, LOC400794, LOC91450, LOXL1, LPCAT2, LPCAT4, LRFN5, LRP1, LRP4, LRP8, LRPPRC,
LRRC34, LRRC41, LRRC8A, LSM11, LSM12, LSM5, LTB, LTBP4, LURAP1L, MACF1, MAD2L1BP, MAGED2, MAP2, MAP3K13, MAP3K2, MAP4, MAP6, MAPK11, MAPK12, MAPK3, MAPK8IP1, MAPK8IP2, MAPRE2, MARCKSL1, MARS1,
MAST4, MATR3, MBD6, MCF2L, MCM3, MCU, MDS2, MED12L, MEF2A, MEFV, MEG8, MEIS1, MET, MEX3A, MFAP5, MFSD2A, MGA, MGC45800, MICAL2, MID2, MIR10B, MIR1180, MIR1284, MIR135A2, MIR135B,
MIR137, MIR148B, MIR181A2HG, MIR196A2, MIR1976, MIR2113, MIR2116, MIR22, MIR2278, MIR30C1, MIR30E, MIR3193, MIR34A, MIR3622A, MIR365A, MIR3940, MIR4252, MIR4254, MIR4296, MIR4304, MIR4467, MIR4505, MIR4681, MIR4694, MIR4722,
MIR4729, MIR4756, MIR4783, MIR484, MIR488, MIR5008, MIR5187, MIR548AI, MIR548Q, MIR5579, MIR569, MIR586, MIR647, MIR938, MIR96, MITF, MKNK1, MLANA, MLIP, MLLT11, MME, MMP9, MON1A, MORN4, MPL,
MPP3, MPRIP, MROH5, MRPL34, MRPL43, MRPL54, MRPL58, MST1, MTAP, MTCH1, MTF2, MTMR10, MTR, MTUS2, MUSK, MVB12B, MXI1, MYADM, MYBPC1, MYCN, MYG1, MYL1, MYL4, MYO15A, MYO15B,
MYO19, MYO1A, MYT1L, NAPA, NAV1, NAV2, NAXD, NBEAL2, NBR1, NCDN, NCOA3, NDST1, NDUFS2, NDUFS3, NECTIN1, NEDD4L, NEGR1-IT1, NELL1, NEUROD6, NEUROG1, NEUROG2, NFASC, NFKBID, NFKBIL1, NHSL2,
NLGN3, NMNAT3, NPEPPS, NPPC, NR4A1, NRAD1, NRADDP, NRCAM, NRG1, NRL, NSUN5P2, NT5C1A, NTHL1, NTNG2, NUDT14, NUP93, NUTF2, NXN, OBSCN, OCRL, ODF2, OGA, OGT, OLIG2, ORMDL3,
OSBP2, OSBPL10-AS1, OSGEP, OST4, OTOG, P2RX3, P4HTM, PABPC1, PABPC5, PACS2, PAK3, PAK6, PARVA, PATZ1, PBOV1, PBX3, PCDH15, PCDHGA5, PCK1, PCNX1, PCNX3, PCYOX1L, PDE3B, PDE4A, PDE4B,
PDK2, PDZD2, PDZK1, PELI3, PFDN1, PFDN5, PFN1, PFN2, PHACTR2, PHB1, PHF12, PHF19, PHKA2, PHKA2-AS1, PHLDB1, PHLDB2, PHYHIPL, PIAS1, PIF1, PIGV, PIK3AP1, PJVK, PKD1L1, PKN1, PKNOX2,
PLAAT3, PLB1, PLCB2, PLCH2, PLEKHA2, PLEKHG3, PLEKHG4, PLEKHH1, PLP1, PLXNA2, PLXNA3, PLXNA4, PLXNB3, PMVK, PNMT, PNPLA7, POMGNT1, POU2F1, PPARG, PPEF1, PPFIA4, PPFIBP2, PPIP5K1, PPM1G, PPM1M,
PPP1R14A, PPP1R14D, PPP2R3A, PPP2R5B, PPP6R3, PRDM1, PRDX1, PRELID1, PRICKLE1, PRKCB, PRKCD, PRKCG, PRMT1, PRMT2IP, PRMT3, PROCR, PRPF18, PRR5, PRR5-ARHGAP8, PRSS23, PRSS36, PSD, PSMA6, PSMB10, PTGS1,
PTH1R, PTK7, PVT1, PXN, QRICH2, QTRT2, R3HDM1, RAB26, RAB27B, RAB37, RAB8A, RABEP2, RABGEF1, RABL3, RAC3, RAD51D, RAG1, RALGAPA1, RAPGEF4, RAPGEFL1, RARA, RASD2, RASGRP2, RASSF1, RASSF5,
RASSF8, RBM26-AS1, RBM6, RBMS3, RBP2, RBSG2, REC8, RGS3, RHBDF2, RHBDL2, RIIAD1, RIMKLB, RIPK3, RIPOR1, RNF111, RNF182, RNF220, RNF31, RNH1, RPAP1, RPL35A, RPS26P11, RPS6KA1, RPS6KL1, RREB1,
RTN3, RTN4RL2, RTTN, RUFY3, SAG, SALL2, SAMD12-AS1, SAMD13, SAP25, SARS2, SASH1, SATB1, SBF2-AS1, SCAMP3, SCAMP5, SCEL, SCN10A, SCN2B, SCN3B, SCO2, SCOC, SDK1, SDK2, SEC13, SEL1L3,
SELENOK, SEMA4B, SEMA5B, SEMA6D, SENP3, SENP3-EIF4A1, SENP8, SEPT5-GP1BB, SEPTIN1, SEPTIN3, SEPTIN6, SEPTIN9, SERINC3, SERINC5, SETD5, SGCD, SGK2, SGSM2, SH2B3, SH2D4B, SH3GLB1, SHISA4, SHMT1, SHROOM2, SIAE,
SIDT2, SIL1, SIX1, SIX5, SKAP2, SKP2, SLA, SLC15A5, SLC16A11, SLC16A3, SLC1A4, SLC22A17, SLC24A1, SLC25A35, SLC29A1, SLC34A1, SLC35B1, SLC37A2, SLC38A3, SLC38A7, SLC45A2, SLC4A3, SLC4A4, SLC4A5, SLC4A9,
SLC50A1, SLC52A2, SLC5A7, SLC6A13, SLC6A14, SLC7A6, SLIT1, SMARCA2, SMOC1, SMTN, SNAPC2, SNCG, SNORA36C, SNORD112, SNORD23, SNORD36A, SNORD45B, SNORD5, SNRNP70, SNX17, SNX2, SNX22, SNX27, SORBS1, SOX6,
SPATA17, SPATA2, SPATA42, SPECC1, SPEG, SPMIP8, SPNS2, SPOCK2, SPRR1A, SPSB4, SRPK3, SRPRA, SSH2, SSMEM1, SSR3, ST6GALNAC3, ST6GALNAC5, STAC2, STAM, STAMBPL1, STARD8, STAT5A, STIM1, STIM2, STMN4,
STOX2, STRA13, STRIP2, STX10, STXBP6, SV2A, SVBP, SYNE1, SYT17, SYT8, TAC4, TACC2, TAMALIN, TARBP2, TAS2R38, TBC1D10A, TBL3, TBR1, TCEA3, TCEAL1, TCEAL8, TCF7, TEF, TENM4, TFEB,
TGFBI, TGIF1, TGIF2, TGIF2-RAB5IF, THADA, THBS1, THSD4, TIE1, TIMM44, TIMM50, TIMP4, TINAGL1, TJAP1, TLE1, TLL2, TM4SF4, TM4SF5, TMCC2, TMCO6, TMED8, TMEM119, TMEM125, TMEM132E, TMEM134, TMEM182,
TMEM209, TMEM219, TMEM223, TMEM233, TMEM248, TMEM25, TMEM44, TMEM63B, TMEM94, TMIE, TMPRSS11A, TMTC2, TNFAIP1, TNFSF13B, TNFSF8, TNK2, TNNC2, TNP2, TNS1, TOM1L2, TP63, TPCN1, TPM1, TPM2, TPPP3,
TRAC, TRAF3IP2, TRAF4, TRAF5, TRIM15, TRIM2, TRIM42, TRIM8, TRMT9B, TRPC4AP, TRPM1, TSC2, TSC22D4, TSGA10IP, TSPAN33, TSPOAP1-AS1, TTC16, TTC24, TTC9, TTC9B, TTYH3, TUB, TUBA4B, U2SURP, UBALD1,
UBALD2, UBE2C, UBE3A, UBXN11, UCN2, UCP2, UFM1, UIMC1, UMOD, UNC13D, UROD, USH1C, USHBP1, USP19, USP43, USP49, VAC14, VARS2, VASP, VEGFA, VEGFC, VIPR1, VMA22, VPS37A, VPS72,
VSTM2A, VSTM2L, VWA5B2, VWA7, VXN, WAPL, WASF2, WDR81, WHR1, WLS, WNK4, WNT10A, WNT11, WNT16, WNT2B, WNT6, XIRP2, XKR7, XPNPEP1, XPNPEP2, YIF1A, YPEL3, YTHDF2, ZAP70, ZBTB10,
ZBTB32, ZBTB47, ZDHHC1, ZEB2, ZEB2-AS1, ZFHX3, ZFHX4, ZMYM3, ZMYND10, ZNF185, ZNF276, ZNF398, ZNF593, ZNF609, ZNF777, ZNRF3, ZRANB1, ZSCAN2
